Transcription factor: SHOX (SHOX homeobox)
Species: Homo sapiens
Database: ChEA3 tissue library, osteoblast
Content: genes co-expressed with the factor in samples of this tissue

Co-expressed genes (299):
XXBAC-BPG246D15.9, CLDN23, ACKR4, STK11, TBX4, HOXD12, TBX5, PRKG2, GJD3, EIF4BP2, CTD-2545G14.7, TBX3, MEIS1, OLFM4, PSG9, RP11-78F17.3, PCDH8, CTA-351J1.1, AC018738.2, F10, DAPK2, FOXF1, TCIM, HOXC11, SNX19P2,
YPEL4, PGM5, EEPD1, ARID3A, LYPD3, HLA-H, TERT, XPC, ACVRL1, SALL1, DRAM1, ZNF536, ISL1, FOXF2, CHRM2, SLC7A5P2, TMT1A, FGF23, ALDH3B1, CNNM1, COL7A1, TWIST2, RPL3P2, DKK1, KANK1,
OBSL1, CEBPB, VSIG10, STEAP2, PKD1L2, CASP1, SFRP1, IRAK3, CIMAP1B, CFAP126, RP3-509I19.1, ISL2, ADCY3, RP11-574F21.3, GLRXP3, APBB1IP, TYMP, LINC02572, RGL3, CYP27A1, SOD2, SOCS1, CYP7B1, TRANK1, GRTP1,
STAT5A, SHOX2, PSG10P, PGM5P4, MASP1, ALDH1A1, SIM1, EVA1C, CPXM2, HOXC13, SHROOM3, MAP3K12, TMEM140, TNFSF13B, CLIC6, OSBPL5, C1RL, POM121L7P, SOD3, HECW1, RAB3D, ADM, CCDC71L, NYNRIN, SLC16A5,
DMKN, RP11-461G12.2, MYLKP1, AC011295.1, PLEKHM2, ATP5F1EP2, RP11-169K16.8, HIP1R, CYB5A, SERPINB9, WHAMM, RIPOR3, C1QTNF7, APOD, ZFP91-CNTF, RSPO4, SULT1C2, GPX1P2, NPM1P40, TGFBR3, SERPINH1P1, TNFAIP2, PSMD10P3, SBNO2, PSG3,
S1PR3, UNC93B2, STRA6, OAF, STK24P1, ARAP1, PCDH8P1, GLUL, HCG4P11, EPHB6, MAGEC2, TNFRSF14, IRX1, ZNF519P3, PLEKHA6, MCOLN2, DAB1, PSG4, EEF1A1P10, BRINP2, OSR2, AC114755.3, PRSS59P, AGTRAP, PSG7,
CRABP1, ADH1B, CH17-478G19.2, SIRPAP1, CROCCP2, UNC93B1, RP11-15E1.6, IRS2, RPL39P5, RP11-107F6.4, LLFOS-48D6.2, NFATC4, PSG11, SHC3, GLDN, PRR5, KCNJ2, HOXD13, CBX7, RASL11A, MAB21L1, SYPL2, ANO4, RP11-134F2.7, PDXK,
CTD-2410N18.5, CNN2P1, MITF, SLC39A8, SSTR1, CEBPD, SAA2, OTULINL, TRHDE, BHLHE22, CP, CTD-2576F9.1, GOT2P3, CHRDL1, TBX2, ELF3, LY75-CD302, PTK2B, CD79B, IRX2-DT, FYB1, PHF5AP1, PDZK1IP1, CYP19A1, SERINC2,
RP13-88F20.1, TNFRSF11B, STOM, TNFSF14, TLE1, JAK3, ADAM33, SAA2-SAA4, SLC26A6, CLUHP3, RPL36A-HNRNPH2, AKR1B1P7, OR7E4P, PISD, IL4I1, CLDN7, PTPRN2, DENND2B, CTBP1, CSF3, GATA2, RP11-589F5.4, APCDD1, MBL1P, AVIL,
TMCO4, RETREG3, ROM1, HLA-E, TTTY25P, CHKB-CPT1B, RPS15P5, METRN, C3, ATG16L2, CSF1, DGAT2, TRABD2A, HOMER3, HNRNPA1P69, CLEC11A, S1PR2, GPR153, WNT2, SUCLA2P1, SLC10A6, HPSE2, RP11-805F19.4, PRLR, TNIP2,
SVIL, RP11-46D6.4, EPHX2, PPP1R37, AP5B1, SECTM1, DNAJA1P2, PGS1, FBLN2, FAM167A, BATF2, PITX1, PRIMA1, RP11-111F16.2, RP1-4G17.5, H2BC6, PSG6, TCF4, KANK2, SPIDR, RP11-467J12.3, DMRT2, STAT2, BRF1, RPS3AP39,
PHLDB3, REXO1L2P, HSD11B1, C1QTNF1, SNRPEP2, EDNRB, PIK3R1, RP11-815N9.2, RPSAP53, NINL, ADH1A, DPT, SLC66A1LP, SUPT16HP1, TWIST1, GPR150, EEF1A1P1, RGMA, APBA3, MTHFR, HSP90AA6P, AC016739.2, PYCARD, RARRES1
